Organism: Rattus norvegicus
Source: Gene Ontology annotations
Aspect: biological process
Evidence codes: ISO sequence orthology

Genes annotated directly (2):
- Ager (advanced glycosylation end product-specific receptor): involved in, ISO
- App (amyloid beta precursor protein): involved in, ISO

Further genes annotated to more specific terms (27):
- Atp1a1 (ATPase Na+/K+ transporting subunit alpha 1)
- Tnf (tumor necrosis factor)
- Pde5a (phosphodiesterase 5A)
- Uts2 (urotensin 2)
- Bin1 (bridging integrator 1)
- Grk2 (G protein-coupled receptor kinase 2)
- Sptbn4 (spectrin, beta, non-erythrocytic 4)
- Adra1d (adrenoceptor alpha 1D)
- Sri (sorcin)
- Atp2a2 (ATPase sarcoplasmic/endoplasmic reticulum Ca2+ transporting 2)
- Adcy10 (adenylate cyclase 10)
- Adrb3 (adrenoceptor beta 3)
- Pik3r1 (phosphoinositide-3-kinase regulatory subunit 1)
- Agtr2 (angiotensin II receptor, type 2)
- Rnls (renalase, FAD-dependent amine oxidase)
- Adra1a (adrenoceptor alpha 1A)
- Chrm3 (cholinergic receptor, muscarinic 3)
- Atp1a2 (ATPase Na+/K+ transporting subunit alpha 2)
- Npff (neuropeptide FF-amide peptide precursor)
- Zc3h12a (zinc finger CCCH type containing 12A)
- Fkbp1b (FKBP prolyl isomerase 1B)
- Gjd3 (gap junction protein, delta 3)
- Pde4d (phosphodiesterase 4D)
- Mir30e (microRNA 30e)
- Pln (phospholamban)
- Trpv1 (transient receptor potential cation channel, subfamily V, member 1)
- Tac1 (tachykinin, precursor 1)

GO term: negative regulation of blood circulation
Any process that stops, prevents or reduces the frequency, rate or extent of blood circulation.
Identifier: GO:1903523
Synonyms: down regulation of blood circulation; down-regulation of blood circulation; downregulation of blood circulation
Parent terms: is a negative regulation of multicellular organismal process; is a regulation of blood circulation
Regulates: negatively regulates blood circulation
Child terms with annotated genes: negative regulation of heart contraction (27)
